Integrin
Homo sapiens, Human Protein Atlas

Genes (26):
ITGA7, ITGA1, ITGA8, ITGB2, ITGA11, ITGAV, ITGA2B, ITGA2, ITGAM, ITGAX, ITGB7, ITGAL, ITGB1, ITGA3, ITGA9, ITGAD, ITGB5, ITGB8, ITGB6, ITGB4, ITGA5, ITGA10, ITGAE, ITGB3, ITGA4,
ITGA6
